Organism: Homo sapiens
Source: Rat Genome Database disease ontology annotations
Evidence codes: IAGP association of genotype and phenotype

Genes annotated directly (1):
- DNM2 (dynamin 2): IAGP from OMIM; IAGP from ClinVar PMID:18414213; IAGP from ClinVar PMID:23092955; 1 more

Disease: lethal congenital contracture syndrome 5
A lethal congenital contracture syndrome characterized by decreased fetal movements, joint contractures, hypotonia, skeletal abnormalities with thin bones, and brain and retinal hemorrhages that has material basis in homozygous mutation in the DNM2 gene on chromosome 19p13.
Identifier: DOID:0061261
Synonyms: FETAL AKINESIA-CEREBRAL AND RETINAL HEMORRHAGE SYNDROME; LCCS5; lethal centronuclear myopathy, autosomal recessive
Parent terms: is a lethal congenital contracture syndrome
